Gene list: PMC3323740-NIHMS340048-supplement-5.xlsx-Up-regulated-GeneSymbol
Species: Homo sapiens
Database: Enrichr library Rummagene signatures
Study: PMC3323740
Set type: gene sets mined from supplementary tables of open-access papers
Resource: https://rummagene.com/

Labelled up (27):
SLC35F2, NOL3, PAIP2B, LPL, WNK1, P4HA1, CRB1, ABCA1, PLOD2, KPNA3, TMEM176B, SYNJ2BP, FTL, AGO3, PKP4, BBX, RHOBTB3, ACOX1, ITPRID2, SMG1, BAZ1A, CBFA2T2, EIF3E, ANP32A, TMEM176A,
BCAR3, ANP32CP
